GO term: tRNA N2-guanine methylation
Species: Macaca mulatta
Database: Gene Ontology annotations
Description: The process whereby a guanine in a tRNA is methylated at the N2 position of guanine.
Identifier: GO:0002940
Parent terms: is a tRNA methylation
Aspect: biological process
Evidence codes: IEA electronic annotation

Genes annotated directly (2):
- TRMT1L (tRNA methyltransferase 1 like): involved in, IEA
- TRMT1 (tRNA methyltransferase 1): involved in, IEA
